Gene set: ITK
Species: Homo sapiens
Database: Harmonizome dataset Pathway Commons Protein-Protein Interactions
Description: IL2-inducible T-cell kinase. This gene encodes an intracellular tyrosine kinase expressed in T-cells. The protein contains both SH2 and SH3 domains which are often found in intracellular kinases. It is thought to play a role in T-cell proliferation and differentiation. [provided by RefSeq, Jul 2008] (NCBI Entrez Gene Database, 3702)
Link: http://www.ncbi.nlm.nih.gov/gene/3702
Set type: interacting protein
Association: protein-protein associations from low-throughput or high-throughput protein-protein interaction data
Measurement: association by data aggregation

Genes (236):
ABI1, ALK, ARHGAP9, AXL, B2M, BCR, BLK, BLNK, BMX, BTC, BTK, CBL, CD19, CD2, CD247, CD28, CD3D, CD3E, CD3G, CD4, CD80, CD86, CDC37, CDK13, CENPF,
CEP43, CNTRL, CPSF6, CUX1, DGKZ, DOK1, EFNA1, EGF, EGFR, EIF4B, EPHA1, EPHA2, EPHB3, ERBB2, ERBB3, ERBB4, EREG, ESR1, FASLG, FCER1A, FCER1G, FCGR1A, FCGR2A, FCGR3A, FGF1,
FGF10, FGF16, FGF17, FGF18, FGF19, FGF2, FGF20, FGF22, FGF23, FGF3, FGF4, FGF5, FGF6, FGF7, FGF8, FGF9, FGFR1, FGFR1OP2, FGFR2, FGFR3, FGFR4, FGR, FN3K, FRS2, FYN,
G3BP1, GAB1, GAB2, GAK, GNB1, GNB2, GNB3, GNB4, GNB5, GNG10, GNG11, GNG12, GNG13, GNG2, GNG3, GNG4, GNG5, GNG7, GNG8, GNGT1, GNGT2, GRAP2, GRB2, HAVCR2, HBEGF,
HCK, HLA-DRA, HLA-DRB1, HLA-E, HNRNPK, HRAS, HSP90AA1, HSP90AB1, IBTK, IGHE, IGHG1, IGHG2, IGHG3, IGHG4, IGKC, IGKV1-5, IGKV4-1, IGLC1, IGLC2, IGLC3, IGLC6, IKBKG, IL2, IL2RA, IL2RB,
IL2RG, INSL6, IRF7, IRS1, IRS2, IRS4, ITPR1, ITPR2, ITPR3, JAK1, JAK2, JAK3, KDR, KHDRBS1, KIT, KITLG, KL, KLB, KLRC2, KLRD1, KLRK1, KPNA2, KRAS, KRT18, KRT74,
LAT, LAT2, LCK, LCP2, LMNB1, LRRFIP1, LYN, MAP2K4, MAP2K7, MAP3K1, MAP3K5, MAPK8IP3, MARK1, MEP1B, MET, MS4A2, MTIF2, MYLK, MYO18A, NCK1, NHERF1, NHERF2, NPM1, NRAS, NRG1,
NRG2, NRG3, NRG4, PDGFA, PDGFB, PDGFRA, PDGFRB, PDLIM5, PDX1, PELP1, PIK3AP1, PIK3CA, PIK3CB, PIK3CD, PIK3CG, PIK3R1, PIK3R2, PIK3R3, PIK3R5, PIK3R6, PIP5K1A, PIP5K1B, PIP5K1C, PLCB2, PLCG1,
PLCG2, PPIA, PPP2R5E, PTEN, PTPN11, PTPRK, RAB35, RAD17, SH2D2A, SH3GL3, SHC1, SIGLEC10, SMAD4, SMC6, SOCS1, SOCS5, SOS1, SPRR2A, SRC, STAT3, SYK, TEC, TGFBR1, TRAT1, TREM2,
TRIM24, TYROBP, UBASH3A, UBC, VAV1, VAV2, VAV3, VEGFA, WAS, YES1, ZMYM2
